Organism: Bacillus subtilis 168
Source: iModulonDB, dataset modulome
Method: independent component analysis of an RNA expression compendium
Expression variance explained: 1.24%

Member genes:
- cypC (BSU_02100): fatty acid beta-hydroxylating cytochrome P450, protection against paraquat stress [Secondary metabolite biosynthesis, transport, and catabolism]
- ybyB (BSU_02110): unknown [Function unknown]
- ycbP (BSU_02590): unknown [Function unknown]
- ycdF (BSU_02830): unknown [Lipid transport and metabolism]
- yczO (BSU_04039): unknown
- ydaC (BSU_04180): unknown [Secondary metabolite biosynthesis, transport, and catabolism]
- ydaD (BSU_04190): unknown [Lipid transport and metabolism]
- ydaG (BSU_04220): putative pyridoxamine 5'-phosphate oxidase [Function unknown]
- ydaP (BSU_04340): putative pyruvate oxidase [Amino acid transport and metabolism]
- ydaS (BSU_04370): unknown [Function unknown]
- gsiB (BSU_04400): general stress protein [Function unknown]
- rsbV (BSU_04710): anti-anti-[[protein|580011DE5DC40EC9E7E0512791D328FAA010DCB8]] [Signal transduction]
- rsbW (BSU_04720): anti-[SW|sigma factor], protein serine kinase [Nucleotide transport and metabolism]
- sigB (BSU_04730): [SW|RNA polymerase] [SW|sigma factor] [[protein|580011DE5DC40EC9E7E0512791D328FAA010DCB8]] [Transcription]
- rsbX (BSU_04740): protein serine phosphatase, feedback PP2C [Transcription]
- yerD (BSU_06590): unknown [Amino acid transport and metabolism]
- yflT (BSU_07550): unknown [Function unknown]
- yflA (BSU_07750): unknown
- yfkM (BSU_07850): glyoxalase III-like enzyme [Function unknown]
- chaA (BSU_07920): calcium export via proton antiporter [Inorganic ion transport and metabolism]
- yfhK (BSU_08570): unknown [Signal transduction]
- csbB (BSU_08600): lipoteichoic acid glycosyltransferase [Cell wall/membrane/envelope biogenesis]
- yhdN (BSU_09530): aldo/keto reductase, specific for NADP [Energy production and conversion]
- nhaX (BSU_09690): unknown [Signal transduction]
- yjzE (BSU_11839): unknown [Function unknown]
- ykgA (BSU_13020): unknown [Amino acid transport and metabolism]
- ohrB (BSU_13160): unknown
- ykzN (BSU_13169): unknown
- ykzI (BSU_14660): unknown [Function unknown]
- yoxC (BSU_18510): unknown
- yoxB (BSU_18520): unknown [Function unknown]
- bmrU (BSU_24000): multidrug resistance protein [Lipid transport and metabolism]
- efp (BSU_24450): elongation factor P [Translation, ribosomal structure and biogenesis]
- corA (BSU_24740): unknown [Inorganic ion transport and metabolism]
- yqhB (BSU_24750): unknown
- rsbRD (BSU_24760): [[protein|621357D1FB6AC1B0499732EFE226F982B26CE34E]] paralog [Signal transduction]
- mgsR (BSU_24770): transcriptional regulator [Inorganic ion transport and metabolism]
- dps (BSU_30650): mini-ferritin [Inorganic ion transport and metabolism]
- ytaB (BSU_30930): unknown [Signal transduction]
- yvgO (BSU_33410): unknown [Function unknown]
- ywtG (BSU_35830): putative glucose transporter
- ywsB (BSU_35970): unknown
- csbD (BSU_36670): unknown
- ywmE (BSU_36720): unknown
- ywjC (BSU_37210): unknown [Function unknown]
- ywiE (BSU_37240): minor cardiolipin synthetase
- ywzA (BSU_38180): unknown
- gspA (BSU_38430): general stress protein [Cell wall/membrane/envelope biogenesis]
- cydA (BSU_38760): cytochrome bd ubiquinol oxidase (subunit I), high affinity terminal oxidase
- katE (BSU_39050): catalase 2
- csbC (BSU_39810): putative sugar-H+ symporter
- yxbG (BSU_39840): unknown [Lipid transport and metabolism]
- yyzH (BSU_40529): unknown

iModulon: SigB-1 iModulon
Regulator: SigB
Category: Stress Response
Overlap with the known regulon: precision 96%, recall 23%
